Gene list: COMMON VARIABLE IMMUNODEFICIENCY
Species: Homo sapiens
Database: Enrichr library ClinVar 2025
Set type: genes associated with a disease
Resource: https://www.ncbi.nlm.nih.gov/clinvar/

Genes (9):
FBXL15 TNFSF12 TNFRSF13B IKBKG NFKB1 BTK TNFSF12-TNFSF13 NFKB2 RAG2
